Set: PEPCK 2 deficiency
Species: Homo sapiens
Database: Enrichr library Rare Diseases AutoRIF ARCHS4 Predictions
Set type: genes associated with a disease
Resource: https://amp.pharm.mssm.edu/geneshot/

Genes (200):
DPYS, SDS, OTC, SLC5A9, NR1H4, HAO1, CFHR5, ANGPTL3, CYP4F2, C8A, G6PC1, CYP2C8, LDHD, C3, TF, ANG, SEPHS2, APOF, HPX, CYP2C9, C4A, A1CF, ALDH4A1, MTND4P20, ABCC2,
APOC3, ABCG8, AKR1C4, FGL1, APOM, UGT1A3, ASGR1, CYP2D6, F9, PCK2, CYP4A11, CYP2A6, PRODH2, GYS2, SEC16B, SERPIND1, PON1, SLC25A47, C6, CFHR2, PC, MAT1A, ALB, F13B, F12,
CYP4A22, GLYCTK, ORM1, ACSM2B, CFI, AFM, ITIH1, PAH, SLC22A7, C4BPA, APOA5, POR, SLC39A14, SERPINA4, KNG1, FGG, KHK, MST1, PCK1, ABCC6, RP11-903H12.5, CFHR4, ADH1A, A2M, PLG,
ADH1B, F7, C2, UGT2B7, CPB2, ADH4, SLCO1B1, AGXT2, CYP2C18, GPT, SLC2A2, HPR, ORM2, F2, ITIH3, SERPINA5, CYP2E1, SERPINA1, CYP27A1, F11, ACY1, BAAT, SMLR1, NR1I2, HPN,
AADAC, ITIH4, CES2, VTN, RBP5, MST1P2, INHBC, C4B_2, ARG1, C9, BHMT2, SHMT1, ACSM5, AGXT, CYP4F12, GLUD1, ABCG5, MGAT4B, CREB3L3, TMBIM1, FGA, AGT, CLUH, TMPRSS6, ACOX2,
AHSG, SERPINA7, PROC, ADH6, APOC4-APOC2, ABCB4, HAO2, UGT2B4, TAT, APOH, MLXIPL, CFHR3, TDO2, FMO3, F5, APOC1, FGB, NAT2, HGD, CYP8B1, HP, SLC38A3, EHHADH, SERPINF2, CFB,
SELENOP, HNF4A, ACOT12, SAA4, APOA2, RBP4, SLC22A1, SEMA4G, HYAL1, ENTPD5, APCS, MTARC2, C4B, HPD, ADH1C, C3P1, UGT1A4, ASGR2, EPHX1, C5, AOX1, ACSS2, MBL2, RP5-966M1.6, FABP1,
FTCD, GLYAT, LRP5, ASL, SLC28A1, SERPINA11, GLTPD2, RETSAT, RP4-608O15.3, HSD17B6, HRG, TM4SF5, C8B, HGFAC, UROC1, UGT2B10, FMO5, AMBP, APOC2, PLGLB2, CERS2, PCYT2, SERPINC1, ITIH2, GJB1
